Organism: Xenopus laevis
Source: Alliance of Genome Resources disease annotations
Evidence codes: IEA electronic annotation

Associated genes (2):
- kcnh5.S (potassium voltage-gated channel subfamily H member 5 S homeolog): implicated via orthology, IEA based on KCNH5 (Hsa)
- kcnh5.L (potassium voltage-gated channel subfamily H member 5 L homeolog): implicated via orthology, IEA based on KCNH5 (Hsa)

Disease: developmental and epileptic encephalopathy 112
A developmental and epileptic encephalopathy that is characterized by a wide range of seizure types, including focal and generalized seizures and that has material basis in heterozygous mutation in the KCNH5 gene on chromosome 14q23.
Identifier: DOID:0051084
Synonyms: DEE112; KCNH5-related disorder
Parent terms: is a autosomal dominant disease; is a developmental and epileptic encephalopathy
